Gene set: WZ-7043
Species: Homo sapiens
Database: Harmonizome dataset LINCS KinomeScan Kinase Inhibitor Targets
Set type: small molecule
Association: kinase-small molecule associations by percent inhibition of kinase by small molecule
Measurement: chemical bioactivity

Genes (15):
- CSF1R (colony stimulating factor 1 receptor)
- DDR1 (discoidin domain receptor tyrosine kinase 1)
- TAOK2 (TAO kinase 2)
- FGFR1 (fibroblast growth factor receptor 1)
- TAOK3 (TAO kinase 3)
- FGFR4 (fibroblast growth factor receptor 4)
- FGFR2 (fibroblast growth factor receptor 2)
- TAOK1 (TAO kinase 1)
- LCK (LCK proto-oncogene, Src family tyrosine kinase)
- FGFR3 (fibroblast growth factor receptor 3)
- MAP3K3 (mitogen-activated protein kinase kinase kinase 3)
- MAPK7 (mitogen-activated protein kinase 7)
- EPHB6 (EPH receptor B6)
- MAP3K4 (mitogen-activated protein kinase kinase kinase 4)
- TIE1 (tyrosine kinase with immunoglobulin like and EGF like domains 1)
